Organism: Homo sapiens
Source: Harmonizome dataset GO Biological Process Annotations 2023
Set type: biological process
Association: gene-biological process associations from curated gene annotations
Measurement: association by literature curation

Genes (33):
PKD2 ZIC3 PIERCE1 DNAAF4 DNAH5 SETDB2 ODAD3 GALNT11 NPHP3 DNAAF19 TBX1 CITED2 ODAD2 MEGF8 PITX2 DNAAF1 CFAP53 NOTCH1 DNAI1 CFC1 DLL1 DNAI2 MKKS KIF3B BBS7
PKD1L1 STIL LEFTY1 ARL6 PIERCE2 MMP23A FOXJ1 DNAH11

Gene set: left/right pattern formation
The pattern specification process that results in the subdivision of the left/right axis in space to define an area or volume in which specific patterns of cell differentiation will take place or in which cells interpret a specific environment. (Gene Ontology, GO_0060972)
Link: http://amigo.geneontology.org/amigo/term/GO_0060972
